Organism: Homo sapiens
Source: Harmonizome dataset GeneRIF Biological Term Annotations
Set type: biological term
Association: gene-biological term associations from literature-supported statements describing functions of genes
Measurement: association by literature curation

Genes (270):
KCNB1, GAD2, SOD2, MYO5A, BCL6, HNRNPK, ADAR, LTBP4, RNF111, TPH2, CRP, FLT1, ALDH2, IL6, IL1B, AFP, TAPBP, SCN9A, SNCA, PON1, ATM, RNR2, FCGR2A, SHBG, SPP1,
GIPR, F7, DMD, CCN2, MLH1, CD40, SF1, CLEC5A, RNF123, VKORC1, CST3, GAD1, CHRNA2, CLCA1, JAK2, PER3, ATP1A2, NEWENTRY, NCR1, ESR1, KRAS, XPC, CKB, TIRAP, EMP1,
PSMA6, GPX1, DEFB104A, IMPACT, TERF2, CFL2, SLC6A4, PMS2, IRF5, APC, BRCA1, DMC1, KCNK3, NOS3, AKR1B10, RHD, RAP1A, RNF168, MTR, RAD51, ADARB1, PACRG, CEACAM5, FTO, CDKN2A,
POLB, H2AX, TCAP, GJB6, CD19, BRAF, KIT, CYP2A6, ADAM15, AOC1, ITGB3, TP53, GLS, IDO1, NCR2, FBXO44, TOR1A, FLNC, SKP1, CD34, ERBB2, HSPA4, HSPA5, RETN, SOD1,
CYP1A2, SCN5A, ACAN, SASS6, KCNS3, RBMY1A1, MMP9, HSPD1, TOP2A, ACTB, APOA1, NME1, A2M, HLA-DRB1, CHRNB3, IFT57, CXCL5, INS, PSEN1, PPP2R2C, TNNT2, TNFRSF8, STMN2, AMH, VEGFA,
BCL2L1, CETP, NCR3, CXCL10, CYP17A1, NPPB, ADH1C, SIRT1, FMR1, AURKA, HTT, SEC31A, CHIT1, DEFB103A, MSH2, FEN1, ADRB2, APP, MBL2, CBS, IL12B, NPY, LEP, TMSB4X, TRPC1,
ATF3, KCNH2, S100A4, CYP21A2, FSCN1, CTAG1B, APOB, DEFB1, CTNNB1, CYP1A1, GJA1, GHRL, RFC1, CRHR1, IFNB1, CHRNA5, TNFRSF1B, TNF, BCO1, PRKN, LECT2, RAPGEF3, MSH6, LRRK2, DISC1,
TPMT, H2AC18, NOX1, PRLR, TERT, CTSB, DRD4, DNTT, AR, SLC8A1, MYC, DRD1, F2, LACRT, IL2RA, CAPN10, APOE, U2AF2, EGFR, ITGB2, MSH5, CCR5, CFL1, TTN, HLA-DQB1,
HMOX2, CCL17, FRA6E, MIA, TLR4, MRC1, C3, HLA-C, FCMR, MEFV, CYP2C9, ACE, MYH9, CNNM2, DHFR, TNFRSF1A, PARP1, SLC1A1, ABCB1, IL18, AGER, LGALS1, BRCA2, HPGD, SDHB,
ALG2, SLC6A3, SCARB1, F10, IL10, GRN, RUNX1T1, BACH1, IL7R, ERG, HLA-B, CKMT1B, CHGA, IRF1, NOX4, GH1, CCNE1, PER2, HLA-A, SLC7A10, LCN2, MTHFR, PER1, ADIPOQ, GABPA,
OXTR, S100A2, APOBEC3G, CFH, BDNF, CALCA, SLC5A5, PGF, CYBB, ABL1, GRIA4, CFI, CDKN1A, DUX4L1, ABCA1, DAZ1, HSD17B4, SPDL1, DRD2, PDIA3

Set: per
